Organism: Homo sapiens
Source: Harmonizome
curated annotations of genes with biological processes

## nuclear DNA replication
The DNA-dependent DNA replication that occurs in the nucleus of eukaryotic organisms as part of the cell cycle. (Gene Ontology, GO_0033260)
Genes: DONSON, MCM6, RPA4, ZNF830

## snRNA modification
The covalent alteration of one or more nucleotides within snRNA, resulting in a change in the properties of the snRNA. (Gene Ontology, GO_0040031)
Genes: DKC1, MEPCE, METTL16, METTL4, NHP2, NOP10

## RNA 5'-end processing
Any process involved in forming the mature 5' end of an RNA molecule. (Gene Ontology, GO_0000966)
Genes: PNPT1, TRMT10C

## sensory processing
Any neural process required for an organism to sense and interpret the dimensions of a sensory experience: modality, location, intensity and affect. (Gene Ontology, GO_0050893)
Genes: BBS4, CHRFAM7A, SHANK1, TTC8

## putamen development
The progression of the putamen over time from its initial formation until its mature state. The putamen is the lens-shaped basal ganglion involved with control of voluntary movement in the brain. (Gene Ontology, GO_0021758)
Genes: FOXP2

## enkephalin processing
The formation of mature enkephalin, a pentapeptide hormone involved in regulating pain and nociception in the body by proteolytic processing of enkephalin propeptide. (Gene Ontology, GO_0034230)
Genes: CTSL, PCSK2

## glucagon processing
Genes: DPP4

## DNA replication proofreading
Correction of replication errors by DNA polymerase using a 3'-5' exonuclease activity. (Gene Ontology, GO_0045004)
Genes: POLD1, POLE, POLGARF

## replication fork arrest
Any process that stops, prevents, or reduces the frequency, rate or extent of DNA replication by impeding the progress of the DNA replication fork. (Gene Ontology, GO_0043111)
Genes: CAMSAP3, SLFN11, TIMELESS, TIPIN

## primary piRNA processing
Genes: PIWIL1

## secondary piRNA processing
Genes: PIWIL4

## mitochondrial mRNA processing
Genes: FASTKD4

## insulin processing
The formation of mature insulin by proteolysis of the precursor preproinsulin. The signal sequence is first cleaved from preproinsulin to form proinsulin; proinsulin is then cleaved to release the C peptide, leaving the A and B chains of mature insulin linked by disulfide bridges. (Gene Ontology, GO_0030070)
Genes: ERO1B, P4HB, PCSK2, SLC30A5, SLC30A8, YIPF5

## lncRNA processing
Genes: PARN, TMT1A, ZCCHC8

## mastication
The process of biting and mashing food with the teeth prior to swallowing. (Gene Ontology, GO_0071626)
Genes: DCANP1, NEUROG1, TIFAB

## peptidyl-proline hydroxylation to 4-hydroxy-L-proline
The modification of peptidyl-proline to form 4-hydroxy-L-proline; catalyzed by procollagen-proline,2-oxoglutarate-4-dioxygenase. (Gene Ontology, GO_0018401)
Genes: EGLN2, P4HB

## positive regulation of keratinocyte apoptotic process
Any process that activates or increases the frequency, rate or extent of keratinocyte apoptotic process. (Gene Ontology, GO_1902174)
Genes: GSN, PIAS4, SFRP4

## intracellular sphingolipid homeostasis
Genes: ABCA2, ORMDL1, ORMDL2, ORMDL3

## regulation of glomerular mesangial cell proliferation
Any process that modulates the frequency, rate or extent of glomerular mesangial cell proliferation. (Gene Ontology, GO_0072124)
Genes: BMP4, BMP7, IL6R, PDGFA, PDGFB

## cardioblast anterior-lateral migration
The orderly movement of a cardioblast toward the head and laterally to form the heart field. A cardioblast is a cardiac precursor cell. It is a cell that has been committed to a cardiac fate, but will undergo more cell division rather than terminally differentiating. (Gene Ontology, GO_0003259)
Genes: MESP1

## protein farnesylation
The covalent attachment of a farnesyl group to a protein. (Gene Ontology, GO_0018343)
Genes: AIPL1, CHURC1-FNTB, FNTA

## response to ionomycin
Genes: ZC3H12A, ZNF683

## octopamine metabolic process
Genes: DBH, MOXD1

## regulation of twitch skeletal muscle contraction
Any process that modulates the frequency, rate or extent of twitch skeletal muscle contraction. (Gene Ontology, GO_0014724)
Genes: MYH7, STRIT1

## cloacal septation
The separation of the single opening of the digestive, urinary, and reproductive tracts, the cloaca, into multiple isolated openings during development. (Gene Ontology, GO_0060197)
Genes: WNT11

## hexitol catabolic process
The chemical reactions and pathways resulting in the breakdown of hexitols, any alditol with a chain of six carbon atoms in the molecule. (Gene Ontology, GO_0019407)
Genes: SORD

## octopamine biosynthetic process
Genes: DBH, MOXD1

## protein adenylylation
The addition of an adenylyl group (adenosine 5'-monophosphate; AMP) to a protein amino acid. (Gene Ontology, GO_0018117)
Genes: FICD, SELENOO

## positive regulation of pancreatic juice secretion
Any process that increases the rate, frequency or extent of pancreatic juice secretion, the regulated release of pancreatic juice by the exocrine pancreas into the upper part of the intestine. (Gene Ontology, GO_0090187)
Genes: SCT

## regulation of Golgi lumen acidification
Genes: SLC9A7, SLC9A8


Collection: GO Biological Process Annotations 2025
